Gene set: 17115125-SuppTable6
Species: Homo sapiens
Database: Harmonizome dataset GeneSigDB Published Gene Signatures
Study: PMID:17115125
Link: http://genesigdb.org/genesigdb/signaturedetail.jsp?signatureId=17115125-SuppTable6
Set type: PubMedID
Association: gene-PubMedID associations by PubMedID of publication reporting gene signature
Measurement: association by data aggregation

Genes (88):
RHOU, IL4R, C15orf61, PCSK6, C9orf152, NXN, ME1, AKR1C3, ATP6V0A4, TKT, KLHDC7A, CSGALNACT1, PIM3, GADD45B, H3-3B, SKI, MUCL1, ALDH3A1, CYP1B1, ZNF512B, AKR1C2, USP42, RPL35A, EXOSC10, KDM5C,
CHPT1, SUSD4, DEF8, NISCH, CDKN1C, TCF7L1, ADH7, UGT1A1, HTATIP2, PANK1, DCPS, EPB41L2, NT5E, PLEKHS1, MAOB, CCHCR1, RDH11, TLE2, PRXL2B, WNK4, SEC14L3, MT1F, CLIP4, LAMB3, N4BP1,
AJAP1, RNFT2, RASSF10, C1orf53, TALDO1, FZD8, NQO1, LUC7L2, CBR3, KHSRP, FDPS, GPX2, SAA4, PIR, PHEX, TFEB, AKR1B10, NICN1, PGCKA1, FOXA2, HIPK2, KIAA0513, TMEM97, FMC1, UCHL1,
FBRSL1, SYNE3, ARAP3, KCNB1, SRPX2, SPON2, PRDX1, PPP1R8, ABHD2, CABYR, ZNF232, CX3CL1, SLC2A1
